# regulation of ERBB signaling pathway

Organism: Homo sapiens
Source: Harmonizome dataset GO Biological Process Annotations 2025
Set type: biological process
Association: gene-biological process associations from curated gene annotations
Measurement: association by literature curation

Any process that modulates the frequency, rate or extent of ERBB signaling pathway. (Gene Ontology, GO_1901184)

Genes (14):
LGMN CEACAM1 MVB12B PTPN12 IFI6 MVB12A CDH13 PTPN18 SH3TC2 WDR54 RBPJ RHBDF1 FER RHBDF2

Link: http://amigo.geneontology.org/amigo/term/GO:1901184
